Organism: Candida tropicalis MYA-3404
Source: Gene Ontology annotations
Aspect: biological process
Evidence codes: IEA electronic annotation

Genes annotated directly (1):
- HIR1 (Hir1p): acts upstream of or within, IEA

Further genes annotated to more specific terms (13):
HTB1, HHT21, HHF22, HTA3, HHT1, HTA1, HHT2, CSE4, HHF1, CTRG_04739, NAP1, HTA2, CTRG_00635

GO term: nucleosome organization
A process that is carried out at the cellular level which results in the assembly, arrangement of constituent parts, or disassembly of one or more nucleosomes.
Identifier: GO:0034728
Synonyms: nucleosome organisation
Parent terms: is a chromatin remodeling; is a protein-DNA complex organization
Child terms with annotated genes: nucleosome assembly (13)
